# RFX2 (regulatory factor X2)

Organism: Homo sapiens
Source: ChEA3 tissue library, innate immunity
Content: genes co-expressed with the factor in samples of this tissue

Co-expressed genes (300):
IRGQ, MORC2, SSBP3, ARAP3, AHDC1, MAPK8IP3, CDK20, GATAD2B, PHLDA1, HDAC5, NUMBL, PFKFB4, VPS37B, UBE2R2, ZMIZ1, PHF21A, RP11-460N11.2, STX1A, SLC20A2, NTSR1, TRIM13, CNTNAP4, TCEA2, SYNJ2, ATXN2,
ANKRD11, GDI1, RABL2A, KIF21B, C12orf76, OGG1, STXBP1, CEP89, PRAME, RP11-196G11.1, MAP3K12, KCTD13, SMAD3, HMGA1, GPR137C, MARK4, DNMT3A, PHC1, SH3RF1, RASA3, EP400, CFAP52, CNOT12, CARF, SHANK1,
CIZ1, TFAP2A, RP11-299H22.3, L3MBTL1, OLIG2, RBM5, TACC2, MARK3, CCDC90B, TRERF1, LINC02210, YJEFN3, DNAJB2, ERF, LRRC37BP1, TEX9, LMO4, LEO1, LONRF2, SS18L1, SPRY2, MOK, IRS2, SAMD1, STX1B,
PRAF2, COL7A1, UPF3A, PLCE1, CSNK1D, GABRG2, FGFRL1, DCAF16, IK, PCDHGC3, FRA10AC1, ERBB2, ATN1, PLCD3, ZNF623, XRCC1, MINDY2, SETD5, S100A16, WIPF2, SATB2, ZNF444, PDLIM7, ZC3H14, DLG4,
SPAG16, PRKCSH, PLXNA3, NOTCH1, MTSS1, ZNF213, KREMEN1, FN3K, GRIK2, ZNF605, MOCS2, JUND, PCDHB6, CRTC1, PCDHB16, ZNF540, SYT3, SLITRK2, TRIM46, CXXC5, HIP1R, DPF3, UBE2V1, SIRT3, CAPRIN2,
SLC17A7, SRRM1, NDUFC2-KCTD14, EPB41L4A, CHD7, SOX5, TNRC18, CACNA1E, MBD5, ZNF713, DYNC2LI1, HOOK2, BNIP3L, EBF1, TIAL1, CACNA1G, TRNP1, DCUN1D2, ZBED5, PAAF1, IDS, DOCK6, RTL8A, ASB1, PPME1,
RTN4RL2, MT-ND6, BBS1, LOXHD1, PPFIBP1, SSC5D, SPOCK1, DPY19L2, KIAA0232, CCDC180, ZNF250, ADCY8, ERCC1, PRR12, SKIDA1, ASS1, CDH8, ZNF419, DNAJC18, CHIC1, C22orf46P, RFX7, MICAL3, TRIM24, MPZ,
CBARP, PRPF38A, RAC2, ITGA7, SEC14L2, VLDLR, CMTM1, BCR, ARVCF, RSPH14, MUM1, ABCB9, DLGAP4, IFT81, PCDHA4, MED29, FAM219A, ZSCAN30, CALN1, TRIOBP, LRRC3B, MAP2K5, AAK1, BRD4, CACNA1A,
VGLL4, RAB6A, ZNF445, ANKRD13B, CIC, SUPT5H, FAM234B, CLCN2, GPT2, PPIL6, MTND2P28, SRRM5, SLC29A4, DNM1, CTB-50L17.10, PIK3C2B, ZNF395, TMEM158, MTRES1, CHSY1, TUBE1, DISP2, ZNF827, ZNF229, FAM229B,
SPRED3, KLC1, EPM2AIP1, UBXN7, LUC7L3, RHOJ, CACNA2D2, SYT9, ENC1, SLC35E1, APBA2, COXFA4L2, LRRC49, CSNK1E, ZNF793, P3H1, IL17RE, RAPGEFL1, ZC3H13, CHRM3, GRIN2D, KIF17, TGFB1, AS3MT, MIR1915HG,
ATP9A, MRTFB, TM2D1, ADCY6, CFAP263, MTA1, CNTNAP3, MICU3, STK33, NXPH4, SRD5A1, AL589743.1, SARM1, CNPY1, TSPAN12, VAPA, BLCAP, DNAAF4, HERC2P9, ZNF548, LSAMP, RHBDL1, ABC13-47488600E17.1, TCTN2, DUXAP9,
GFOD1, DPY19L3, SEC62, CFAP58, ELN, MED28, CLSTN2, VN1R1, FAM131B, C3orf70, IFT38, PGPEP1, PRDM10, TMT1B, GPR173, RCOR3, POFUT2, NPTXR, KDM5B, RARG, NPIPA1, SOCS7, POFUT4, RBM33, ACTR3B
